Organism: Homo sapiens
Source: DisGeNET, all sources
Class: Disease or Syndrome

Score below 0.1, mostly text-mined (22):
- CRP (C-reactive protein)
- NPPB (natriuretic peptide B)
- P2RY12 (purinergic receptor P2Y12)
- ABO (ABO, alpha 1-3-N-acetylgalactosaminyltransferase and alpha 1-3-galactosyltransferase)
- ARSA (arylsulfatase A)
- CETP (cholesteryl ester transfer protein)
- ACE (angiotensin I converting enzyme)
- MPO (myeloperoxidase)
- NPPA (natriuretic peptide A)
- SERPINE1 (serpin family E member 1)
- SERPINA5 (serpin family A member 5)
- VWF (von Willebrand factor)
- DEGS1 (delta 4-desaturase, sphingolipid 1)
- TRS-AGA2-3 (tRNA-Ser (anticodon AGA) 2-3)
- PLA2G15 (phospholipase A2 group XV)
- IL17D (interleukin 17D)
- ACSS2 (acyl-CoA synthetase short chain family member 2)
- MYDGF (myeloid derived growth factor)
- ACCS (1-aminocyclopropane-1-carboxylate synthase homolog (inactive))
- KIF6 (kinesin family member 6)
- IL27 (interleukin 27)
- BPIFA4P (BPI fold containing family A member 4, pseudogene)

Disease: recurrent myocardial infarction
UMLS: C4290140
